Esotropia
Homo sapiens, Human Phenotype Ontology gene annotations

A form of strabismus with one or both eyes turned inward ('crossed') to a relatively severe degree, usually defined as 10 diopters or more.

Identifier: HP:0000565
Synonyms: Inward turning cross eyed
Parent terms: is a Esodeviation; is a Heterotropia
Child terms with annotated genes: Alternating esotropia (11); Accommodative esotropia (5); Secondary esotropia (1)

Genes with this phenotype in their diseases (206):
- GNB1: intellectual developmental disorder, autosomal dominant 42 (OMIM:616973, 1/13)
- PEX5: peroxisome biogenesis disorder 2B (OMIM:202370)
- FAM177A1: neurodevelopmental disorder with white matter abnormalities and gait disturbance (OMIM:621152, 1/6)
- EXOSC5: cerebellar ataxia, brain abnormalities, and cardiac conduction defects (OMIM:619576, 2/2)
- SIAH1: Buratti-Harel syndrome (OMIM:619314, 1/5)
- ITPR1: spinocerebellar ataxia type 29 (OMIM:117360, 1/1)
- UBAP2L: neurodevelopmental disorder with impaired language, behavioral abnormalities, and dysmorphic facies (OMIM:620494, 2/2)
- COL11A1: Marshall syndrome (OMIM:154780)
- LRPPRC: congenital lactic acidosis, Saguenay-Lac-Saint-Jean type (OMIM:220111, 1/10)
- FGF10: lacrimoauriculodentodigital syndrome 3 (OMIM:620193, 1/2)
- FBXO28: developmental and epileptic encephalopathy 100 (OMIM:619777, 1/1)
- MAGEL2 (MAGE family member L2): Prader-Willi syndrome (OMIM:176270, occasional); Schaaf-Yang syndrome (ORPHA:398069, occasional); Schaaf-Yang syndrome (OMIM:615547)
- CAMK2B: intellectual developmental disorder, autosomal dominant 54 (OMIM:617799, 2/10)
- PURA: PURA-related severe neonatal hypotonia-seizures-encephalopathy syndrome due to a point mutation (OMIM:616158, 1/11)
- FAM149B1: Orofaciodigital syndrome type 6 (ORPHA:2754, frequent)
- KIF7: Orofaciodigital syndrome type 6 (ORPHA:2754, frequent)
- GTF2E2: trichothiodystrophy 6, nonphotosensitive (OMIM:616943); Trichothiodystrophy (ORPHA:33364, occasional)
- SCN2A: Alternating hemiplegia of childhood (ORPHA:2131, frequent)
- USP7: Hao-Fountain syndrome due to 16p13.2 microdeletion (ORPHA:500055, frequent)
- EXOSC8: Pontocerebellar hypoplasia type 1 (ORPHA:2254, very rare)
- TMEM231: Orofaciodigital syndrome type 6 (ORPHA:2754, frequent)
- AGTPBP1: Pontocerebellar hypoplasia type 1 (ORPHA:2254, very rare)
- PIGO: Hyperphosphatasia-intellectual disability syndrome (ORPHA:247262, occasional)
- ZEB2: Mowat-Wilson syndrome (OMIM:235730)
- DPM1: DPM1-CDG (ORPHA:79322, occasional)
- MPLKIP (M-phase specific PLK1 interacting protein): Trichothiodystrophy (ORPHA:33364, occasional)
- ATP1A2: Alternating hemiplegia of childhood (ORPHA:2131, frequent)
- SNHG14: Prader-Willi syndrome (OMIM:176270, occasional)
- PIGN: Multiple congenital anomalies-hypotonia-seizures syndrome (ORPHA:280633, occasional)
- PPFIA3: PPFIA3-related neurodevelopmental disorder (OMIM:621122, 1/3)
- NTNG2: neurodevelopmental disorder with behavioral abnormalities, absent speech, and hypotonia (OMIM:618718, 1/16)
- SYT1: Infantile hypotonia-oculomotor anomalies-hyperkinetic movements-developmental delay syndrome (ORPHA:522077, frequent)
- PHOX2A: Congenital fibrosis of extraocular muscles (ORPHA:45358, occasional)
- PYCR2: PYCR2-related microcephaly-progressive leukoencephalopathy (ORPHA:481152, occasional)
- TBCK: hypotonia, infantile, with psychomotor retardation and characteristic facies 3 (OMIM:616900, 1/5)
- LRRC7: autosomal dominant intellectual developmental disorder 77 (OMIM:621415, 1/19)
- NALCN: Congenital limbs-face contractures-hypotonia-developmental delay syndrome (ORPHA:562528, occasional); congenital contractures of the limbs and face, hypotonia, and developmental delay (OMIM:616266, 2/13)
- NSD1: Sotos syndrome (OMIM:117550, 1/1)
- PIGT: multiple congenital anomalies-hypotonia-seizures syndrome 3 (OMIM:615398)
- MEG3: Kagami-Ogata syndrome due to maternal 14q32.2 microdeletion (ORPHA:254528, occasional)
- OFD1: Orofaciodigital syndrome type 6 (ORPHA:2754, frequent)
- EXOSC9 (exosome component 9): pontocerebellar hypoplasia, type 1D (OMIM:618065, 1/3); Pontocerebellar hypoplasia type 1 (ORPHA:2254, very rare)
- LGI4: arthrogryposis multiplex congenita 1, neurogenic, with myelin defect (OMIM:617468, 1/1)
- ZSWIM6 (zinc finger SWIM-type containing 6): neurodevelopmental disorder with movement abnormalities, abnormal gait, and autistic features (OMIM:617865, 3/7)
- HOXB1: facial paresis, hereditary congenital, 3 (OMIM:614744, 1/1)
- SLC25A46: Pontocerebellar hypoplasia type 1 (ORPHA:2254, very rare)
- PORCN: Focal dermal hypoplasia (ORPHA:2092, occasional)
- RHOBTB2: Alternating hemiplegia of childhood (ORPHA:2131, frequent)
- SEC23A: craniolenticulosutural dysplasia (OMIM:607812, occasional)
- SLC12A6: agenesis of the corpus callosum with peripheral neuropathy (OMIM:218000, 1/3)
- PIDD1: intellectual developmental disorder, autosomal recessive 75, with neuropsychiatric features and variant lissencephaly (OMIM:619827, 1/12)
- UNC13A: neurodevelopmental disorder with hypotonia, epilepsy, and absent speech (OMIM:621455, 1/1)
- ERCC3: Trichothiodystrophy (ORPHA:33364, occasional)
- VSX1: Posterior polymorphous corneal dystrophy (ORPHA:98973, very rare)
- CARS1: Trichothiodystrophy (ORPHA:33364, occasional)
- PIGY: Hyperphosphatasia-intellectual disability syndrome (ORPHA:247262, occasional)
- CDKL5 (cyclin dependent kinase like 5): CDKL5-deficiency disorder (ORPHA:505652, occasional)
- ANTXR1: GAPO syndrome (OMIM:230740, 2/4)
- RTL1: Kagami-Ogata syndrome due to maternal 14q32.2 microdeletion (ORPHA:254528, occasional)
- TMEM216: Joubert syndrome 2 (OMIM:608091, 5/13); Orofaciodigital syndrome type 6 (ORPHA:2754, frequent)
- PDE6D: Orofaciodigital syndrome type 6 (ORPHA:2754, frequent)
- SLC2A1: Alternating hemiplegia of childhood (ORPHA:2131, frequent)
- GRM1: autosomal recessive spinocerebellar ataxia 13 (OMIM:614831, 4/10); Autosomal recessive congenital cerebellar ataxia due to MGLUR1 deficiency (ORPHA:324262, frequent)
- RORA (RAR related orphan receptor A): intellectual developmental disorder with or without epilepsy or cerebellar ataxia (OMIM:618060, 2/13)
- CHST3: Larsen-like syndrome, B3GAT3 type (OMIM:245600)
- TUBB3: Cortical dysgenesis with pontocerebellar hypoplasia due to TUBB3 mutation (ORPHA:300570, frequent); Congenital fibrosis of extraocular muscles (ORPHA:45358, occasional)
- OVOL2: Posterior polymorphous corneal dystrophy (ORPHA:98973, very rare)
- PMM2: PMM2-congenital disorder of glycosylation (OMIM:212065); PMM2-CDG (ORPHA:79318, frequent)
- UNC80 (unc-80 subunit of NALCN channel complex): hypotonia, infantile, with psychomotor retardation and characteristic facies 2 (OMIM:616801, 3/4)
- CRELD1: Jeffries-Lakhani neurodevelopmental syndrome (OMIM:620771, 4/18)
- CPLANE1: orofaciodigital syndrome type 6 (OMIM:277170); Orofaciodigital syndrome type 6 (ORPHA:2754, frequent)
- AP1G1: Usmani-Riazuddin syndrome, autosomal dominant (OMIM:619467, 1/6)
- PCDHGC4: neurodevelopmental disorder with poor growth and skeletal anomalies (OMIM:619880, 2/19)
- THAP11: Methylmalonic Aciduria and Homocystinuria, cblL Type (OMIM:620940, 1/1)
- HERC2: Prader-Willi syndrome (OMIM:176270, occasional)
- POLA1 (DNA polymerase alpha 1, catalytic subunit): X-linked intellectual disability, van Esch type (OMIM:301030, 1/9)
- ZEB1: Posterior polymorphous corneal dystrophy (ORPHA:98973, very rare)
- MADD: deeah syndrome (OMIM:619004, 4/14)
- NHEJ1: Microphthalmia/Coloboma 13 (OMIM:620968, 1/1)
- TUBA1A (tubulin alpha 1a): Congenital fibrosis of extraocular muscles (ORPHA:45358, occasional)
- PDE4D: PDE4D haploinsufficiency syndrome (ORPHA:439822, occasional)
- LAGE3: Galloway-Mowat syndrome 2, X-linked (OMIM:301006)
- NCDN: neurodevelopmental disorder with infantile epileptic spasms (OMIM:619373, 1/2)
- EXOSC3: Pontocerebellar hypoplasia type 1 (ORPHA:2254, very rare)
- DLK1: Kagami-Ogata syndrome due to maternal 14q32.2 microdeletion (ORPHA:254528, occasional)
- RERE: RERE-related neurodevelopmental syndrome (ORPHA:494344, occasional)
- TUBB2B: Congenital fibrosis of extraocular muscles (ORPHA:45358, occasional)
- AHDC1: AHDC1-related intellectual disability-obstructive sleep apnea-mild dysmorphism syndrome (ORPHA:412069, occasional); AHDC1-related intellectual disability - obstructive sleep apnea - mild dysmorphism syndrome (OMIM:615829, 8/26)
- TOPORS: Orofaciodigital syndrome type 6 (ORPHA:2754, frequent)
- SREBF1: hereditary mucoepithelial dysplasia (OMIM:158310)
- GTF2H5: Trichothiodystrophy (ORPHA:33364, occasional)
- ARHGAP31: Adams-Oliver syndrome 1 (OMIM:100300)
- COL6A1: Ullrich congenital muscular dystrophy (ORPHA:75840, frequent)
- VRK1: Pontocerebellar hypoplasia type 1 (ORPHA:2254, very rare)
- PWAR1: Prader-Willi syndrome (OMIM:176270, occasional)
- PRKAR1B: Marbach-Schaaf neurodevelopmental syndrome (OMIM:619680, 1/6)
- SALL2: coloboma, ocular, autosomal recessive (OMIM:216820, 2/3)
- CRB1: pigmented paravenous retinochoroidal atrophy (OMIM:172870)
- ALG9: ALG9-CDG (ORPHA:79328, occasional); ALG9-congenital disorder of glycosylation (OMIM:608776, 1/1)
- LIM2: cataract 19 multiple types (OMIM:615277, 2/10)
- SNORD115-1: Prader-Willi syndrome (OMIM:176270, occasional)
- SOBP: impaired intellectual development, anterior maxillary protrusion, and strabismus (OMIM:613671, 6/7)
- PPP1R21: neurodevelopmental disorder with hypotonia, facial dysmorphism, and brain abnormalities (OMIM:619383, 4/6)
- UFC1 (ubiquitin-fold modifier conjugating enzyme 1): neurodevelopmental disorder with spasticity and poor growth (OMIM:618076, 2/8)
- CHMP1A: pontocerebellar hypoplasia type 8 (OMIM:614961, 2/6)
- KIF21A: Congenital fibrosis of extraocular muscles (ORPHA:45358, occasional); congenital fibrosis of extraocular muscles type 1 (OMIM:135700)
- PIGW: Hyperphosphatasia-intellectual disability syndrome (ORPHA:247262, occasional)
- CYB5R3: Autosomal recessive methemoglobinemia (ORPHA:621, occasional)
- KAT8: Li-Ghorbani-Weisz-Hubshman syndrome (OMIM:618974, 2/9)
- COL6A3: Ullrich congenital muscular dystrophy (ORPHA:75840, frequent)
- FRMD5: neurodevelopmental disorder with eye movement abnormalities and ataxia (OMIM:620094, 1/8)
- PHGDH: 3-phosphoglycerate dehydrogenase deficiency, infantile/juvenile form (ORPHA:79351, frequent)
- CYB5A: Autosomal recessive methemoglobinemia (ORPHA:621, occasional)
- KIAA0753: Joubert syndrome 38 (OMIM:619476, 1/2); Orofaciodigital syndrome type 6 (ORPHA:2754, frequent)
- DBR1: Trichothiodystrophy (ORPHA:33364, occasional)
- AHCY: S-adenosylhomocysteine hydrolase deficiency (ORPHA:88618, frequent)
- CHD8: intellectual developmental disorder with autism and macrocephaly (OMIM:615032, 1/10)
- AMMECR1: midface hypoplasia, hearing impairment, elliptocytosis, and nephrocalcinosis (OMIM:300990)
- ATAD3A: Ocular anomalies-axonal neuropathy-developmental delay syndrome (ORPHA:496790, occasional); Harel-Yoon syndrome (OMIM:617183, 3/8)
- MKRN3: Prader-Willi syndrome (OMIM:176270, occasional)
- COL8A2: Posterior polymorphous corneal dystrophy (ORPHA:98973, very rare)
- KIDINS220: spastic paraplegia, intellectual disability, nystagmus, and obesity (OMIM:617296, 1/3)
- FZD4: exudative vitreoretinopathy 1 (OMIM:133780, 1/2)
- TARS1: Trichothiodystrophy (ORPHA:33364, occasional)
- SOST: sclerosteosis 1 (OMIM:269500)
- GRHL2: Posterior polymorphous corneal dystrophy (ORPHA:98973, very rare)
- COL4A2: brain small vessel disease 2A, autosomal dominant (OMIM:614483, 1/2)
- HPDL: neurodevelopmental disorder with progressive spasticity and brain white matter abnormalities (OMIM:619026, 2/12)
- PIK3R1: SHORT syndrome (OMIM:269880, 2/10)
- COL12A1: Ullrich congenital muscular dystrophy (ORPHA:75840, frequent)
- B3GAT3: Larsen-like syndrome, B3GAT3 type (OMIM:245600)
- BLOC1S3: Hermansky-Pudlak syndrome 8 (OMIM:614077, 1/6)
- PUF60: Intellectual disability-cardiac anomalies-short stature-joint laxity syndrome (ORPHA:508498, occasional)
- CLP1 (cleavage factor polyribonucleotide kinase subunit 1): pontocerebellar hypoplasia type 10 (OMIM:615803)
- TBX1: DiGeorge syndrome (OMIM:188400)
- RRM2B: Adult-onset chronic progressive external ophthalmoplegia with mitochondrial myopathy (ORPHA:329336, occasional)
- RNASEH1: Adult-onset chronic progressive external ophthalmoplegia with mitochondrial myopathy (ORPHA:329336, occasional)
- CACNA1A: Alternating hemiplegia of childhood (ORPHA:2131, frequent); developmental and epileptic encephalopathy, 42 (OMIM:617106)
- HPS3: Hermansky-Pudlak syndrome 3 (OMIM:614072, 1/1)
- NR2F1: Optic atrophy-intellectual disability syndrome (ORPHA:401777, occasional)
- CLCN3: neurodevelopmental disorder with hypotonia and brain abnormalities (OMIM:619512, 1/9)
- COL6A2: Ullrich congenital muscular dystrophy (ORPHA:75840, frequent)
- COL25A1: Congenital fibrosis of extraocular muscles (ORPHA:45358, occasional)
- RRAS2: noonan syndrome 12 (OMIM:618624, 1/9)
- TBC1D23: pontocerebellar hypoplasia, type 11 (OMIM:617695)
- ROBO3 (roundabout guidance receptor 3): gaze palsy, familial horizontal, with progressive scoliosis 1 (OMIM:607313, 1/2)
- NPAP1: Prader-Willi syndrome (OMIM:176270, occasional)
- EBP (EBP cholestenol delta-isomerase): MEND syndrome (OMIM:300960, 1/1)
- FDXR: multiple mitochondrial dysfunctions syndrome 9B (OMIM:620887, 3/3)
- H4C11: Tessadori-van Haaften neurodevelopmental syndrome 2 (OMIM:619759, 1/1)
- ERCC2: Trichothiodystrophy (ORPHA:33364, occasional)
- ABCC9 (ATP binding cassette subfamily C member 9): intellectual disability and myopathy syndrome (OMIM:619719, 1/6)
- TENM3: microphthalmia, isolated, with coloboma 9 (OMIM:615145)
- GLRB: hyperekplexia 2 (OMIM:614619, 7/9)
- ADAT3: intellectual disability-strabismus syndrome (OMIM:615286, 22/24)
- MBD5: intellectual developmental disorder, autosomal dominant 1 (OMIM:156200)
- ADGRG1: bilateral frontoparietal polymicrogyria (OMIM:606854, 5/5); Bilateral frontoparietal polymicrogyria (ORPHA:101070, frequent)
- TRIT1: combined oxidative phosphorylation deficiency 35 (OMIM:617873)
- MT-TL2: Alternating hemiplegia of childhood (ORPHA:2131, frequent)
- FASTKD5: (OMIM:621431, 1/1)
- KCNMA1: Generalized epilepsy-paroxysmal dyskinesia syndrome (ORPHA:79137, occasional)
- GBA1: Gaucher disease type II (OMIM:230900)
- INPP4A: neurodevelopmental disorder with growth impairment, quadriparesis, and poor or absent speech (OMIM:621354, 1/1)
- LRP5: exudative vitreoretinopathy 1 (OMIM:133780, 1/2)
- RNF113A: Trichothiodystrophy (ORPHA:33364, occasional)
- ATOH7: persistent hyperplastic primary vitreous, autosomal recessive (OMIM:221900, 31/31)
- DYRK1A: DYRK1A-related intellectual disability syndrome due to 21q22.13q22.2 microdeletion (ORPHA:268261, occasional)
- POU4F1: ataxia, intention tremor, and hypotonia syndrome, childhood-onset (OMIM:619352, 3/4)
- GALC (galactosylceramidase): Late-infantile/juvenile Krabbe disease (ORPHA:206443, frequent)
- PIGL (phosphatidylinositol glycan anchor biosynthesis class L): Hyperphosphatasia-intellectual disability syndrome (ORPHA:247262, occasional)
- PGAP2: Hyperphosphatasia-intellectual disability syndrome (ORPHA:247262, occasional)
- LRMDA: oculocutaneous albinism type 7 (OMIM:615179, 2/9)
- KDM6B: neurodevelopmental disorder with coarse facies and mild distal skeletal abnormalities (OMIM:618505, 2/13)
- SNORD116-1: Prader-Willi syndrome (OMIM:176270, occasional)
- ATP1A3: Alternating hemiplegia of childhood (ORPHA:2131, frequent)
- SLC1A3: Alternating hemiplegia of childhood (ORPHA:2131, frequent)
- DDOST: DDOST-CDG (ORPHA:300536, very frequent)
- GNA14: Tufted angioma (ORPHA:1063, occasional)
- GRID2: autosomal recessive spinocerebellar ataxia 18 (OMIM:616204, 1/3)
- GTF3C3: neurodevelopmental disorder with dysmorphic facies, brain anomalies, and seizures (OMIM:621201, 1/12)
- MYOD1: myopathy, congenital, with diaphragmatic defects, respiratory insufficiency, and dysmorphic facies (OMIM:618975, 1/1)
- NEXMIF: X-linked intellectual disability, Cantagrel type (OMIM:300912, 1/7); X-linked intellectual disability, Cantagrel type (ORPHA:85277, frequent)
- KAT6A: autosomal dominant intellectual disability-craniofacial anomalies-cardiac defects syndrome (OMIM:616268, 2/4)
- HUWE1: intellectual developmental disorder, X-linked, syndromic, Turner type (OMIM:309590)
- PWRN1: Prader-Willi syndrome (OMIM:176270, occasional)
- TTI1 (TELO2 interacting protein 1): neurodevelopmental disorder with microcephaly and movement abnormalities (OMIM:620445, 2/11)
- EMC1: Global developmental delay-visual anomalies-progressive cerebellar atrophy-truncal hypotonia syndrome (ORPHA:480898, occasional); cerebellar atrophy, visual impairment, and psychomotor retardation; (OMIM:616875)
- IARS2: cataract-growth hormone deficiency-sensory neuropathy-sensorineural hearing loss-skeletal dysplasia syndrome (OMIM:616007)
- FBN1: Marfan syndrome (OMIM:154700, 12/573)
- WSB2: Luo-Agrawal neurodevelopmental syndrome (OMIM:621552, 1/5)
- ATIC: AICA-ribosiduria (OMIM:608688, 1/1)
- AARS1: Trichothiodystrophy (ORPHA:33364, occasional)
- POLG (DNA polymerase gamma, catalytic subunit): progressive external ophthalmoplegia with mitochondrial DNA deletions, autosomal recessive 1 (OMIM:258450, 1/1)
- IRF2BPL: neurodevelopmental disorder with regression, abnormal movements, loss of speech, and seizures (OMIM:618088, 1/7)
- MKRN3-AS1 (MKRN3 antisense RNA 1): Prader-Willi syndrome (OMIM:176270, occasional)
- MED16: Guillouet-Gordon syndrome (OMIM:621220, 2/2)
- PGAP3: Hyperphosphatasia-intellectual disability syndrome (ORPHA:247262, occasional)
- TCTN3: Orofaciodigital syndrome type 6 (ORPHA:2754, frequent)
- MAU2: Cornelia de Lange syndrome 7 (OMIM:621570, 1/3)
- HMGB3: X-linked colobomatous microphthalmia-microcephaly-intellectual disability-short stature syndrome (OMIM:300915, 1/1)
- PPP2R5C: Houge-Janssens syndrome 4 (OMIM:621185, 1/4)
- ALG2: ALG2-CDG (ORPHA:79326, frequent)
- NEUROD2: developmental and epileptic encephalopathy, 72 (OMIM:618374, 1/2)
- PIGV: Hyperphosphatasia-intellectual disability syndrome (ORPHA:247262, occasional)
- SON: ZTTK syndrome (ORPHA:500150, occasional)
- UFSP2: developmental and epileptic encephalopathy 106 (OMIM:620028, 2/8)

Further genes annotated to more specific terms (13):
AHR ARPC4 CDC42BPB CLCN6 COG8 DPP6 LMBRD2 LMNB1 MED12 MPDZ PPP2R5D SLC38A8 SPOUT1
